alpha-tubulin binding
Macaca mulatta, Gene Ontology annotations

Binding to the microtubule constituent protein alpha-tubulin.

Identifier: GO:0043014
Synonyms: alpha tubulin binding
Parent terms: is a tubulin binding
Aspect: molecular function
Evidence codes: IBA biological aspect of ancestor; IEA electronic annotation

Genes annotated directly (1):
- TBCE (tubulin folding cofactor E): enables, IBA

Genes annotated directly: enables, IEA (24):
- BBS4 (Bardet-Biedl syndrome 4)
- SNCA (synuclein alpha)
- WASHC1 (WASH complex subunit 1)
- FYN (FYN proto-oncogene, Src family tyrosine kinase)
- PACRG (parkin coregulated)
- TAOK1 (TAO kinase 1)
- DIP2B (disco interacting protein 2 homolog B)
- NDEL1 (nudE neurodevelopment protein 1 like 1)
- ENKD1 (enkurin domain containing 1)
- TTLL7 (tubulin tyrosine ligase like 7)
- TBCB (tubulin folding cofactor B)
- BEX4 (brain expressed X-linked 4)
- SETD2 (SET domain containing 2, histone lysine methyltransferase)
- DLEC1 (DLEC1 cilia and flagella associated protein)
- INO80 (INO80 complex ATPase subunit)
- WIPF3 (WAS/WASL interacting protein family member 3)
- RACGAP1 (Rac GTPase activating protein 1)
- SPMIP6 (sperm microtubule inner protein 6)
- ARL4C (ADP ribosylation factor like GTPase 4C)
- HDAC6 (histone deacetylase 6)
- CAV3 (caveolin 3)
- EML4 (EMAP like 4)
- HSPH1 (heat shock protein family H (Hsp110) member 1)
- SPAST (spastin)

Genes annotated directly: enables, IBA; IEA (4):
DNAL1 TRAPPC14 EFHC1 FAM110C
